Organism: Rattus norvegicus
Source: Gene Ontology annotations
Aspect: biological process
Evidence codes: IBA biological aspect of ancestor; IDA direct assay; IEA electronic annotation; ISO sequence orthology; ISS sequence or structural similarity

Genes annotated directly (4):
- Lrp4 (LDL receptor related protein 4): involved in, ISS; IEA; ISO
- Nlgn1 (neuroligin 1): involved in, IDA PMID:15797875; IDA PMID:19730411; IEA; ISO
- Nlgn2 (neuroligin 2): involved in, IDA PMID:15797875; IEA; ISO
- Nlgn3 (neuroligin 3): involved in, IDA PMID:15797875; IBA; IEA

Genes annotated directly: involved in, ISO (4):
Il1rapl1, Nrxn1, Pten, Ptprd

GO term: presynaptic membrane assembly
The aggregation, arrangement and bonding together of a set of components to form a presynaptic membrane, including any proteins associated with the membrane, but excluding other cellular components. A presynaptic membrane is a specialized area of membrane of the axon terminal that faces the plasma membrane of the neuron or muscle fiber with which the axon terminal establishes a synaptic junction.
Identifier: GO:0097105
Synonyms: pre-synaptic membrane assembly
Parent terms: is a membrane assembly; is a presynaptic membrane organization; part of presynapse assembly
Child terms with annotated genes: neurexin clustering involved in presynaptic membrane assembly (1)
